Therapeutic Target Database, clinical trial target

Drugs by highest clinical status
Phase 2: JNJ-64281802; RO-4995819 (modulator); Oleoyl-estrone (agonist); MP-101
Phase 1: LY-2979165 (modulator); JNJ-42491293 (binder); ADX71149 (modulator); BCI-838 (modulator); Pomaglumetad (modulator); BCI-632 (antagonist)
Patented: Ethinyl-pyrazole derivative 1 (antagonist); Pyrazole derivative 78 (antagonist); Quinoline derivative 4 (antagonist); Heteroaryl-pyrazole derivative 2 (antagonist); Quinoline derivative 9 (antagonist); PMID25435285-Compound-26 (antagonist); PMID25435285-Compound-37 (antagonist); PMID25435285-Compound-44 (antagonist); N-substituted pyrazole derivative 1 (antagonist); PMID25435285-Compound-45 (antagonist); Quinoline derivative 8 (antagonist); Quinoline derivative 5 (antagonist); PMID25435285-Compound-49 (antagonist); PMID25435285-Compound-25 (antagonist); Ethinyl-pyrazole derivative 3 (antagonist); Ethinyl-pyrazole derivative 2 (antagonist); Tetra-hydro-imidazo[1,5-d][1,4]oxazepin-3-yl derivative 3 (antagonist); Tetra-hydro-imidazo[1,5-d][1,4]oxazepin-3-yl derivative 2 (antagonist); Quinoline derivative 7 (antagonist); PMID25435285-Compound-53 (antagonist); PMID25435285-Compound-43 (antagonist); Pyrazole derivative 76 (antagonist); PMID25435285-Compound-47 (antagonist); PMID25435285-Compound-38 (antagonist); PMID25435285-Compound-46 (antagonist); Heteroaryl-pyrazole derivative 3 (antagonist); Quinoline derivative 3 (antagonist); PMID25435285-Compound-40 (antagonist); Tetra-hydro-imidazo[1,5-d][1,4]oxazepin-3-yl derivative 1 (antagonist); PMID25435285-Compound-51 (antagonist); PMID25435285-Compound-42 (antagonist); Tetra-hydro-imidazo[1,5-d][1,4]oxazepin-3-yl derivative 4 (antagonist); Tetra-hydro-imidazo[1,5-d][1,4]oxazepin-3-yl derivative 6 (antagonist); Heteroaryl-pyrazole derivative 1 (antagonist); PMID25435285-Compound-52 (antagonist); Quinoline derivative 6 (antagonist); PMID25435285-Compound-10 (antagonist); Tetra-hydro-imidazo[1,5-d][1,4]oxazepin-3-yl derivative 5 (antagonist); Pyrazole derivative 77 (antagonist); PMID25435285-Compound-39 (antagonist); Pyrazole derivative 79 (antagonist); N-substituted pyrazole derivative 2 (antagonist); N-substituted pyrazole derivative 3 (antagonist); PMID25435285-Compound-41 (antagonist); PMID25435285-Compound-50 (antagonist); PMID25435285-Compound-16 (antagonist); PMID25435285-Compound-15 (antagonist); PMID25435285-Compound-20 (antagonist); PMID25435285-Compound-22 (antagonist)
Discontinued in Phase 3: LY-544344 (agonist)
Discontinued in Phase 2: RG1578 (modulator); LY-2300559 (modulator); LY354740 (agonist); R-1578 (antagonist)
Discontinued in Phase 1: TS-032 (agonist)
Investigative: PMID22364337C48 (modulator (allosteric modulator)); [3H]2,2,2-TEMPS (modulator (allosteric modulator)); 3-MPPTS (modulator (allosteric modulator)); JNJ-42153605 (modulator (allosteric modulator)); PMID21155570C14 (modulator (allosteric modulator)); cyPPTS (modulator (allosteric modulator)); [3H]JNJ-40068782 (modulator (allosteric modulator)); MGS0028 (agonist); biphenylindanone A (modulator (allosteric modulator)); DT-2228 (modulator); 4-MPPTS (modulator (allosteric modulator)); PMID20409708C34 (modulator (allosteric modulator)); RO5488608 (modulator (allosteric modulator)); PTBE (modulator (allosteric modulator)); CBiPES (modulator (allosteric modulator)); Ro64-5229 (modulator (allosteric modulator)); (2R,4R)-4-aminopyrrolidine-2,4-dicarboxylate (agonist); 4-APPES (modulator (allosteric modulator)); THIIC (modulator (allosteric modulator)); PCCG-4 (antagonist); RO4988546 (modulator (allosteric modulator)); GSK1331268 (modulator (allosteric modulator)); DCG IV (agonist); eGlu (antagonist); LY-389795 (inhibitor); MNI-136 (modulator (allosteric modulator)); LY-379268 (inhibitor); Ro4491533 (modulator (allosteric modulator)); MNI-137 (modulator (allosteric modulator)); MNI-135 (modulator (allosteric modulator)); (S)-4C3HPG (agonist); [3H]LY341495 (antagonist); alpha-methylserine-O-phosphate (antagonist); (+)-MCPG (antagonist); (1S,3R)-ACPD (agonist); [3H]quisqualate (inhibitor); L-CCG-I (agonist)

Function: Ligand binding causes a conformation change that triggers signaling via guanine nucleotide-binding proteins (G proteins) and modulates the activity of down-stream effectors, such as adenylate cyclase. Signaling inhibits adenylate cyclase activity. May mediate suppression of neurotransmission or may be involved in synaptogenesis or synaptic stabilization. G-protein coupled receptor for glutamate.
Class: GPCR glutamate
Synonyms: mGLUR2; Group II metabotropic glutamate receptor; Glutamate receptor mGLU2; GPRC1B
Gene: GRM2
Target: Metabotropic glutamate receptor 2 (mGluR2)
